Organism: Homo sapiens
Source: Orphanet rare diseases and associated genes

Associated genes (1):
- PRNP (prion protein (Kanno blood group)): disease-causing germline mutation(s), PMID:20301407

Disease: Fatal familial insomnia
A rare inherited human prion disease characterized by adult onset of progressive disturbance and loss of circadian rhythms, dysautonomia with increased sympathetic activity, and cognitive impairment with fluctuating vigilance, impaired long-term memory, disorientation, and oneiric states. Motor disturbances include myoclonus, cerebellar ataxia, and pyramidal signs. The disease rapidly leads to a somnolent or comatose state and is typically fatal after 9 or 30 months on average (bimodal course). Neuropathologic examination shows marked neuronal loss and gliosis predominantly in thalamic nuclei and inferior olives, while deposition of abnormal prion protein may be relatively sparse.
Identifier: ORPHA:466
Parent terms: is a Inherited human prion disease
